# irf7

Organism: Homo sapiens
Source: Harmonizome dataset GeneRIF Biological Term Annotations
Set type: biological term
Association: gene-biological term associations from literature-supported statements describing functions of genes
Measurement: association by literature curation

interferon regulatory factor 7. IRF7 encodes interferon regulatory factor 7, a member of the interferon regulatory transcription factor (IRF) family. IRF7 has been shown to play a role in the transcriptional activation of virus-inducible cellular genes, including interferon beta chain genes. Inducible expression of IRF7 is largely restricted to lymphoid tissue. Multiple IRF7 transcript variants have been identified, although the functional consequences of these have not yet been established. [provided by RefSeq, Jul 2008] (NCBI Entrez Gene Database, 3665)

Genes (31):
- BRCA1 (BRCA1 DNA repair associated)
- BST2 (bone marrow stromal cell antigen 2)
- CD80 (CD80 molecule)
- FOXP3 (forkhead box P3)
- IFN1@ (interferon, type 1, cluster)
- IFNB1 (interferon beta 1)
- IKBKE (inhibitor of nuclear factor kappa B kinase subunit epsilon)
- IL12B (interleukin 12B)
- IRF1 (interferon regulatory factor 1)
- IRF3 (interferon regulatory factor 3)
- IRF5 (interferon regulatory factor 5)
- IRF7 (interferon regulatory factor 7)
- IRF9 (interferon regulatory factor 9)
- KAT2B (lysine acetyltransferase 2B)
- MAPK1 (mitogen-activated protein kinase 1)
- MYD88 (MYD88 innate immune signal transduction adaptor)
- NFKB1 (nuclear factor kappa B subunit 1)
- RIGI (RNA sensor RIG-I)
- RIPK1 (receptor interacting serine/threonine kinase 1)
- STAT1 (signal transducer and activator of transcription 1)
- SUMO2 (small ubiquitin like modifier 2)
- TBK1 (TANK binding kinase 1)
- TICAM2 (TIR domain containing adaptor molecule 2)
- TLR7 (toll like receptor 7)
- TLR9 (toll like receptor 9)
- TNF (tumor necrosis factor)
- TNFAIP3 (TNF alpha induced protein 3)
- TNFSF10 (TNF superfamily member 10)
- TRAF6 (TNF receptor associated factor 6)
- TRIM21 (tripartite motif containing 21)
- TRIM7 (tripartite motif containing 7)
